Wnt signaling pathway
Mus musculus, miEAA, miRPathDB GO Biological process mature

microRNAs (5):
mmu-miR-127-3p, mmu-miR-291a-5p, mmu-miR-582-3p, mmu-miR-142a-5p, mmu-miR-291b-5p
